Organism: Homo sapiens
Source: miEAA, miRPathDB GO Biological process mature

microRNAs (5):
hsa-miR-148a-3p, hsa-miR-200b-3p, hsa-miR-200c-3p, hsa-miR-203a-3p, hsa-miR-429

microRNA set: negative regulation of collagen biosynthetic process
